PTPN3
Homo sapiens, miEAA, NPInter mature

microRNAs (13):
- hsa-miR-425-5p
- hsa-miR-501-3p
- hsa-miR-4770
- hsa-miR-541-3p
- hsa-miR-425-3p
- hsa-miR-202-3p
- hsa-miR-1322
- hsa-miR-587
- hsa-miR-543
- hsa-miR-1298-5p
- hsa-miR-3163
- hsa-miR-384
- hsa-miR-3130-3p
